GO0035019 somatic stem cell maintenance
Mus musculus, miEAA, miRWalk GO mature

microRNAs (34):
mmu-let-7b-5p, mmu-miR-122-5p, mmu-miR-124-3p, mmu-miR-126a-3p, mmu-miR-126a-5p, mmu-miR-134-5p, mmu-miR-145a-5p, mmu-miR-149-5p, mmu-miR-155-5p, mmu-miR-15a-5p, mmu-miR-17-5p, mmu-miR-181a-5p, mmu-miR-196a-5p, mmu-miR-210-3p, mmu-miR-221-3p, mmu-miR-222-3p, mmu-miR-223-3p, mmu-miR-23b-3p, mmu-miR-24-3p, mmu-miR-26a-5p, mmu-miR-296-5p, mmu-miR-297a-5p, mmu-miR-301b-3p, mmu-miR-30e-5p, mmu-miR-31-5p,
mmu-miR-340-5p, mmu-miR-34b-5p, mmu-miR-362-5p, mmu-miR-425-5p, mmu-miR-470-5p, mmu-miR-494-3p, mmu-miR-758-3p, mmu-miR-7b-5p, mmu-miR-9-5p
